Organism: Mus musculus
Source: miEAA, miRBase Seed family mature

microRNAs (1):
mmu-miR-201-3p

microRNA set: GAACAGU
